# Infective endocarditis

Organism: Homo sapiens
Source: Enrichr library Rare Diseases AutoRIF ARCHS4 Predictions
Set type: genes associated with a disease
Resource: https://amp.pharm.mssm.edu/geneshot/

Genes (200):
SIGLEC9, CD274, STXBP2, RAB7B, GRAMD1A, TRIM25, ARSA, STX11, BCL3, SLAMF7, GRN, CD4, LGALS9, TNFRSF14, CASP5, GRINA, PLEKHM2, ELL, SLC66A2, NPL, RAB20, CREG1, AP5Z1, CTDSP1, HLA-A,
LILRB1, IL13RA1, CD68, MVP, CYBA, FCER1G, OASL, STAT6, TNFAIP2, MAPKAPK2, PLEKHO1, CD14, CCR5, CYP27A1, SPI1, ARHGEF11, NIPAL4, EFHD2, HELZ2, ZYX, LILRB3, VASP, AQP9, SOCS3, ADGRE2,
C3AR1, MMP9, SBNO2, SIGLEC1, AMPD3, LILRB2, SPHK1, SLC15A3, CAPG, C5AR1, RELB, OSCAR, CAPZB, CHMP4B, RHOG, TCIRG1, NPC2, THEMIS2, APOBR, TGFB1, ELF4, CD40, IRAK2, TYMP, GAK,
RNF19B, TLR8, ITGAX, MAN2B1, ADORA2A, CXCL3, LAPTM5, ANXA11, GBP2, SQOR, HEXB, GPR84, FLVCR2, TNIP1, ARHGAP31, PILRA, LRP10, CTSA, TNFRSF1B, FURIN, PFKFB3, SOD2, RAB35, PLEKHO2, SLC2A6,
IL1RN, ARAP1, PLAUR, PSAP, EHBP1L1, CSF1R, TOM1, ACP2, MSC, CEBPB, ZC3H12A, CEBPD, SPSB1, MOB3C, SECTM1, MMP19, C1QC, PIK3R5, LILRB4, PRKCD, ABCD1, PIM3, GNAI2, TBC1D2B, SDF4,
ARHGEF10L, FCGRT, TFE3, TLR2, TAP1, CTSD, SLC43A2, TMBIM1, C1QA, TRIP10, RXRA, CTSB, DRAM1, TMEM127, CTSS, IL10RA, NFKB2, CXCL16, PIK3AP1, RAB5C, STAB1, CHST15, MGAT1, NUCB1, ARHGEF2,
LITAF, NAGLU, AP5B1, MAP2K3, MYO9B, CTSZ, DHX58, HCK, CCRL2, ARRB2, PNPLA6, RIPK1, NFKBIE, LAMP1, TNFRSF1A, IER3, OGFR, NINJ1, GAA, PARP10, EHD1, METRNL, FTL, SRC, TPP1,
ISY1-RAB43, NCF2, ICAM1, CCR1, IL27, FOSL2, SIRPA, NADK, LYN, STK40, IFNGR2, XXBAC-BPG116M5.17, LILRB5, TYROBP, TRAF1, TICAM1, CD163, UNC93B1, PPP1R18, NFKB1, IFI30, ACSL1, LACTB, KCNQ1, EMILIN2
